Organism: Homo sapiens
Source: Harmonizome dataset DisGeNET Gene-Phenotype Associations
Set type: phenotype
Association: gene-phenotype associations curated from genetic association studies
Measurement: genetic association by data aggregation from genome-wide association and other genetic association studies

Genes (18):
- LRP5 (LDL receptor related protein 5)
- ACAN (aggrecan)
- HRAS (HRas proto-oncogene, GTPase)
- COL2A1 (collagen type II alpha 1 chain)
- WNT7A (Wnt family member 7A)
- TNFRSF11B (TNF receptor superfamily member 11b)
- TRAPPC2 (trafficking protein particle complex subunit 2)
- LBR (lamin B receptor)
- DYM (dymeclin)
- CILK1 (ciliogenesis associated kinase 1)
- CHST3 (carbohydrate sulfotransferase 3)
- TRPV4 (transient receptor potential cation channel subfamily V member 4)
- EIF2AK3 (eukaryotic translation initiation factor 2 alpha kinase 3)
- P3H1 (prolyl 3-hydroxylase 1)
- RAB33B (RAB33B, member RAS oncogene family)
- TMEM67 (transmembrane protein 67)
- TRIP11 (thyroid hormone receptor interactor 11)
- FUCA1 (alpha-L-fucosidase 1)

Set: Barrel Chest
Link: https://www.disgenet.org/browser/0/1/0/C0264172
